Organism: Homo sapiens
Source: Harmonizome dataset InterPro Predicted Protein Domain Annotations
Set type: protein domain
Association: protein-protein domain associations by sequence similarity to domain signatures
Measurement: association by computational motif search

Genes (25):
- CABP7 (calcium binding protein 7)
- CALN1 (calneuron 1)
- FLG (filaggrin)
- FLG2 (filaggrin 2)
- HRNR (hornerin)
- RPTN (repetin)
- S100A1 (S100 calcium binding protein A1)
- S100A10 (S100 calcium binding protein A10)
- S100A11 (S100 calcium binding protein A11)
- S100A12 (S100 calcium binding protein A12)
- S100A16 (S100 calcium binding protein A16)
- S100A2 (S100 calcium binding protein A2)
- S100A3 (S100 calcium binding protein A3)
- S100A4 (S100 calcium binding protein A4)
- S100A5 (S100 calcium binding protein A5)
- S100A6 (S100 calcium binding protein A6)
- S100A7 (S100 calcium binding protein A7)
- S100A7A (S100 calcium binding protein A7A)
- S100A8 (S100 calcium binding protein A8)
- S100A9 (S100 calcium binding protein A9)
- S100B (S100 calcium binding protein B)
- S100G (S100 calcium binding protein G)
- S100P (S100 calcium binding protein P)
- S100Z (S100 calcium binding protein Z)
- TCHH (trichohyalin)

Gene set: S100/Calbindin-D9k, conserved site
Link: https://www.ebi.ac.uk/interpro/entry/IPR001751
